Set: blood vessel lumenization (GO:0072554)
Species: Danio rerio
Database: FishEnrichr library GO Biological Process 2018
Set type: genes annotated to a Gene Ontology biological process

Genes (11):
- egfra (epidermal growth factor receptor a (erythroblastic leukemia viral (v-erb-b) oncogene homolog, avian))
- cdh5 (cadherin 5)
- krit1 (KRIT1 ankyrin repeat containing)
- ppp2r2aa (protein phosphatase 2, regulatory subunit B, alpha a)
- sh3kbp1 (SH3-domain kinase binding protein 1)
- meis1b (Meis homeobox 1 b)
- msna (moesin a)
- sh3gl3b (SH3-domain GRB2-like 3b)
- ptprbl (protein tyrosine phosphatase receptor type B, like)
- ppp2r2ab (protein phosphatase 2, regulatory subunit B, alpha b)
- pard3ab (par-3 family cell polarity regulator alpha, b)
